Organism: Caenorhabditis elegans
Source: WormEnrichr library Coexpression Predicted GO Biological Process 2018
Set type: genes predicted for the term from their co-expression with genes already linked to it

Genes (200):
aat-3 abts-3 acr-19 acy-1 aex-3 ajm-1 alg-1 apa-2 apl-1 asd-2 atgp-1 B0198.3 bug-1 C09G1.4 C24A8.6 cab-1 cal-4 ccb-1 cdk-14 cdka-1 ceh-17 ceh-20 ceh-24 ceh-6 cfi-1
cfz-2 cha-1 che-12 che-2 che-3 cka-2 ckk-1 ckr-2 clip-1 cls-3 cmk-1 coh-1 cpna-5 cwn-1 daf-19 daf-3 daf-5 ddr-1 dep-1 dgk-1 dgn-1 dlg-1 dop-1 dop-5 dop-6
dpy-23 dyc-1 dyn-1 dys-1 eat-4 efn-2 egl-10 egl-19 egl-2 egl-30 egl-46 elks-1 F10E7.9 F47G4.4 feh-1 fmi-1 frm-2 frm-3 ftt-2 gar-2 gbb-1 gbb-2 glc-3 gpa-7 gpb-1
grdn-1 hbl-1 hif-1 hlb-1 hlh-30 hst-3.2 ida-1 irk-1 jac-1 jmjd-3.1 jnk-1 jph-1 K09E9.4 klc-2 lad-2 ldb-1 lgc-39 lgc-41 lgc-57 lin-11 lin-14 lin-17 lin-59 lrch-1 M03C11.1
mab-20 madd-2 madd-4 magi-1 mapk-15 marc-5 mec-8 mig-10 mig-15 myrf-2 ncx-4 nhr-3 nlg-1 npr-3 nsy-1 olrn-1 pag-3 pde-1 pde-3 pha-4 plc-1 plx-2 ptl-1 ptp-3 ptrn-1
qui-1 rab-3 rbf-1 rei-2 rgs-1 rgs-3 rimb-1 rpm-1 rrc-1 sad-1 sax-3 sdn-1 sem-4 ser-2 shn-1 slo-1 slt-1 sma-9 snn-1 snt-3 sol-1 spc-1 sta-1 stn-1 sup-12
sup-26 sup-37 syd-1 syd-2 syg-1 syg-2 tax-6 tbc-16 tmc-1 toca-1 tpa-1 trk-1 trp-2 ttx-1 twk-17 tyra-3 ubc-17 unc-10 unc-103 unc-104 unc-13 unc-14 unc-18 unc-2 unc-30
unc-31 unc-33 unc-36 unc-41 unc-43 unc-44 unc-51 unc-53 unc-58 unc-6 unc-64 unc-7 unc-70 unc-73 unc-77 unc-79 unc-80 unc-86 unc-9 vab-3 Y67D8C.9 zag-1 zfh-2 zfp-1 zoo-1

Gene list: regulation of neurogenesis (GO:0050767)
